Organism: Rattus norvegicus
Source: Gene Ontology annotations
Aspect: molecular function
Evidence codes: IBA biological aspect of ancestor; IDA direct assay; IEA electronic annotation; ISO sequence orthology

Genes annotated directly (5):
- Acadm: enables, IEA
- Acad11: enables, IEA; ISO
- Acadl: enables, IDA PMID:3968063; IEA; IBA; ISO
- Acadvl: enables, IDA PMID:8034667; IEA; ISO
- Acad9: enables, IEA; ISO

GO term: long-chain fatty acyl-CoA dehydrogenase activity
Catalysis of the reaction: a long-chain 2,3-saturated fatty acyl-CoA + H+ + oxidized [electron-transfer flavoprotein] = a long-chain (2E)-enoyl-CoA + reduced [electron-transfer flavoprotein]. A long-chain fatty acid has an aliphatic tail containing 13 to 22 carbons.
Identifier: GO:0004466
Synonyms: long-chain-acyl-CoA dehydrogenase activity
Parent terms: is a acyl-CoA dehydrogenase activity
